drug-induced liver injury; hepatitis, toxic
Homo sapiens, Harmonizome dataset GAD Gene-Disease Associations

disease cluster belonging to disease group unknown (Genetic Association Database)

Set type: disease
Association: gene-disease associations curated from genetic association studies
Measurement: genetic association by data aggregation from genome-wide association and other genetic association studies

Genes (10):
- IL10 (interleukin 10)
- CYP2C19 (cytochrome P450 family 2 subfamily C member 19)
- IL4 (interleukin 4)
- CYP2E1 (cytochrome P450 family 2 subfamily E member 1)
- NAT2 (N-acetyltransferase 2)
- IL4R (interleukin 4 receptor)
- GSTM1 (glutathione S-transferase mu 1)
- CYP3A5 (cytochrome P450 family 3 subfamily A member 5)
- CYP2C9 (cytochrome P450 family 2 subfamily C member 9)
- GSTT1 (glutathione S-transferase theta 1)
